Infectious salmon anemia virus isolate 810/9/99: curated Gene Ontology annotations
Source: UniProt-GOA
Evidence codes: EXP inferred from experiment

sialate 4-O-acetylesterase activity (molecular function, GO:0106331)
- Segment-6 (Hemagglutinin-esterase): enables, EXP PMID:14990724

sialate 9-O-acetylesterase activity (molecular function, GO:0106330)
- Segment-6: enables, EXP PMID:14990724

host cell cytoplasm (cellular component, GO:0030430)
- Segment-7 (Non-structural protein 1): located in, EXP PMID:28202040; located in, EXP PMID:18304672; located in, EXP PMID:16202469
- Segment-8 (Protein P7): located in, EXP PMID:28202040

host cell nucleus (cellular component, GO:0042025)
- Segment-3 (Nucleoprotein): located in, EXP PMID:15522447
- Segment-8: located in, EXP PMID:28202040; located in, EXP PMID:27012395

virion membrane (cellular component, GO:0055036)
- Segment-5 (Fusion glycoprotein F0): located in, EXP PMID:14990725
- Segment-6: located in, EXP PMID:14990725
